Organism: Xenopus tropicalis
Source: Gene Ontology annotations
Aspect: biological process
Evidence codes: IBA biological aspect of ancestor

Genes annotated directly: involved in, IBA (13):
- rims1 (regulating synaptic membrane exocytosis 1)
- snca (synuclein alpha)
- rims3 (regulating synaptic membrane exocytosis 3)
- snap25 (synaptosome associated protein 25kDa)
- otof (otoferlin)
- snap23 (synaptosome associated protein 23kDa)
- snap29 (synaptosome associated protein 29kDa)
- rims2 (regulating synaptic membrane exocytosis 2)
- unc13b (unc-13 homolog B)
- unc13a (unc-13 homolog A)
- unc13c (unc-13 homolog C)
- sv2a
- LOC100491227 (synaptosomal-associated protein 25)

GO term: synaptic vesicle priming
A process that converts synaptic vesicles to a state of competence for calcium triggered fusion with the active zone membrane by bringing the two membranes into very close proximity. Priming typically (but not always) occurs after docking (Jahn and Fasshauer, 2012). Primed vesicles are also capable of spontaneously fusing with the active zone membrane.
Identifier: GO:0016082
Parent terms: is a protein-containing complex assembly; is a exocytic process; part of synaptic vesicle exocytosis
